Gene set: Flavodoxin/nitric oxide synthase
Species: Homo sapiens
Database: Harmonizome dataset InterPro Predicted Protein Domain Annotations
Link: https://www.ebi.ac.uk/interpro/entry/IPR008254
Set type: protein domain
Association: protein-protein domain associations by sequence similarity to domain signatures
Measurement: association by computational motif search

Genes (8):
- MTRR (5-methyltetrahydrofolate-homocysteine methyltransferase reductase)
- NDOR1 (NADPH dependent diflavin oxidoreductase 1)
- NOS1 (nitric oxide synthase 1)
- NOS2 (nitric oxide synthase 2)
- NOS3 (nitric oxide synthase 3)
- POR (cytochrome p450 oxidoreductase)
- TYW1 (tRNA-yW synthesizing protein 1 homolog)
- TYW1B (tRNA-yW synthesizing protein 1 homolog B)
